Transcription factor: CREB3L2 (cAMP responsive element binding protein 3 like 2)
Species: Homo sapiens
Database: ChEA3, Enrichr query co-occurrence library
Content: the 300 genes that most often appear with the factor in gene lists submitted for enrichment analysis

Co-occurring genes (298):
NCOA3 BHLHE40 PXDN EGR1 FNDC3B AHNAK DDR2 ARID5B LRIG1 ITM2C THBS1 LPP HOOK2 CDKN1A TXNIP JUN ZFP36L1 TNS3 FOS SGK1 DLEC1 PRNP KLF6 FN1 NDRG1
SERPINB8 SPARC ANXA2 DNPEP CTDSP2 DDIT4 DUSP12 EPAS1 ID3 VIM PRKCSH FLNB CCN2 TIMP3 ABCA1 HHAT NRP1 DUSP6 LAMC1 TGFBR2 IER3 TRAF3 EMP1 CALD1 FOSL2
COL4A1 TNS1 NFIA CD44 TGM2 ALCAM AURKB ZFHX3 PHLDA1 BTG2 IGFBP5 CCND2 CCN1 ZMIZ1 GSN DPYSL2 CCND1 ATF3 TGFBR3 MYOF SEC24D VCAN CLIC4 IGF1R MYC
TIMP2 MYH9 CDK6 COL1A1 ANXA1 DAB2 TGFBI XBP1P1 PMEPA1 GADD45A CD9 PALLD TEAD1 VEGFA ABHD2 CSRP1 ERRFI1 COL4A2 ADAMTS1 HIPK2 PDPK1 NFIB ETS1 ID2 TCF7L2
ATP2B4 KLF4 CITED2 IL6ST PLPPR3 LITAF PIK3R1 CRIM1 NEDD9 LHFPL2 TPM1 FAT1 FSTL1 ADM PLPP3 SLC7A5 NIBAN1 TRAM2 MYO10 SDC4 LIMA1 RAB31 IRS2 IGFBP3 PTP4A3
CELSR1 MRTFA SMAD3 AKAP12 SH3PXD2A SOX4 SLC2A1 SERPINH1 SOX9 ATXN1 SERPINE1 EGFR PRSS23 IGFBP4 LGALS1 ETV5 CALU SERPINE2 LPAR1 PLOD2 NAV2 TRIB1 PIGU FGFR1 FADS1
ZFP36 SMIM29 STAT3 GADD45B BCL6 PCDHB16 POLR1G CAV1 SORL1 COL5A1 FOXO1 LMNA PRKCA APP ANXA5 HEG1 JUNB HOOK1 INSIG1 PXMP2 MLF2 ABLIM1 ACTN1 ZBTB20 RRBP1
HSPB1 RHOB ZFP36L2 HIF1A ITGB5 CEBPB TSC22D1 EFNA2 SASH1 MT2A ST3GAL1 RND3 LDLR TENT5A RAI14 LOXL2 SLC38A1 MYCBP2 S100A10 BTG1 FBN1 DST ITGAV COL1A2 ZCCHC24
C1D MBNL2 LONP1 F2R COL5A2 FGFR2 NOTCH2 B4GALT1 CAPN2 FANCA NFIX HBEGF MICAL2 PKN1 PHACTR2 ITPR1 CEMIP2 VCL RUNX1 HSPA5 TNC TNFRSF21 DUSP5 SULF2 ANTXR2
MAF ELL2 TFPI NFKBIA MYLK IGFBP7 HERPUD1 ELK3 FAM114A1 GNG12 HTRA1 FOSB TNFAIP3 ADAM19 IGF2R RIN2 CKAP4 GATD3 NT5E NID1 LAMB1 SEMA5A NCOR2 PBX1 AFF1
SOCS2 RGS2 FKBP5 PFKFB3 HMOX1 NELL2 CEBPD JARID2 TGFB2 NR2F2 KLF9 IL1R1 MAFB ZEB2 SLC7A11 CNTN1 TIMP1 PLK2 SYNPO EFNB2 MMP2 FOXO3 ENPP2 SMAD7 NR4A2
ASAP1 CDC42EP3 HIP1 SLC1A4 MGLL SLC6A6 TRPS1 PDGFRB ENC1 TINAGL1 FKBP14 DUSP4 SLC44A1 WIPI1 LTBP1 MARCKS EFEMP1 ID1 TACC1 NEDD4L MAP1B CNN3 KLF10
